Organism: Drosophila melanogaster
Source: Gene Ontology annotations
Aspect: molecular function
Evidence codes: IBA biological aspect of ancestor; IDA direct assay; IEA electronic annotation; IPI physical interaction; ISS sequence or structural similarity

Genes annotated directly (39):
- Aplip1 (APPL-interacting protein 1): enables, IPI with hep PMID:11912189
- Atg101 (Autophagy-related 101): enables, IPI with Atg1 PMID:24895579; IBA
- Atg17 (Autophagy-related 17): enables, IBA; IEA
- Atg8a (Autophagy-related 8a): enables, IPI with Atg1 PMID:23043107
- Axn (Axin): enables, IPI with sgg PMID:19850033; IBA
- ball (ballchen): enables, IPI with Obsc PMID:26251439
- Cdc42 (Cell division cycle 42): enables, IPI with mbt PMID:12490550; IPI with Pak3 PMID:8628256; IBA
- CG9044 (uncharacterized protein): enables, ISS
- ci (cubitus interruptus): enables, IDA (has input hpo; has input wts; part of negative regulation of hippo signaling) PMID:26403189
- Cka: enables, IPI with hep PMID:31164352
- CkIIalpha-i1 (CKII-alpha subunit interactor-1): enables, IPI with CkIIalpha PMID:11827180
- cos (costa): enables, IPI with fu PMID:11839821; IPI with fu PMID:21844892
- dock (dreadlocks): enables, IPI with Pak PMID:10399914
- drl (derailed): enables, IPI with Src64B PMID:23979591
- hep (hemipterous): enables, IPI with Aplip1 PMID:11912189
- l(2)gl (lethal (2) giant larvae): enables, IPI with ball PMID:31735666
- mask (multiple ankyrin repeats single KH domain): enables, IPI with Obsc PMID:26251439
- mats (mob as tumor suppressor): enables, IPI with trc PMID:15975907
- Mitofilin (mitofilin): enables, IPI with Pink1 PMID:29456190
- Mob2 (Mob2): enables, IPI with trc PMID:15975907
- Mob3: enables, ISS PMID:15975907
- Msp300 (Muscle-specific protein 300 kDa): enables, IPI with sls PMID:22927463
- Nrx-1 (Neurexin 1): enables, IPI with CASK PMID:19379781
- Obsc (Obscurin): enables, IPI with ball PMID:26251439
- POSH (Plenty of SH3s): enables, IPI with Tak1 PMID:16179944
- Rac1 (Rac1): enables, IPI with Pak3 PMID:15777717; IPI with Pak3 PMID:8628256; IBA; IEA
- Rac2 (Rac2): enables, IPI with Pak3 PMID:15777717; IBA; IEA
- Rap1 (Rap1 GTPase): enables, IDA (has input hpo; part of negative regulation of hippo signaling) PMID:29466741
- rl (rolled): enables, IPI with Lk6 PMID:15487973
- Sin1 (SAPK-interacting protein 1): enables, ISS
- Slmap (Sarcolemma associated protein): enables, IPI with hpo (part of negative regulation of hippo signaling) PMID:29262338
- smo (smoothened): enables, IPI with fu PMID:21844892
- SNF4Agamma: enables, ISS; IBA
- spri (sprint): enables, IPI with Abl PMID:16054027
- Strip (Striatin interacting protein): enables, IPI with hep PMID:31164352
- Tehao (tehao): enables, IPI with pll PMID:11881810
- Tm1 (Tropomyosin 1): enables, IPI with Obsc PMID:26251439
- Trap1 (Trap1): enables, ISS; IBA; IEA
- Wdfy2 (WD repeat and FYVE domain containing 2): enables, IPI with Lkb1 PMID:29084199

Genes annotated directly: enables, IBA (15):
RhoBTB, Rho1, dlg1, RhoU, CG8441, scrib, Spred, rg, alc, Mtl, Ptp61F, Ccm3, Cdk5alpha, RhoL, bora

Genes annotated directly: enables, IEA (4):
- CG40191 (uncharacterized protein)
- CycY (Cyclin Y)
- Mbs (Myosin binding subunit)
- Cdc37 (Cell division cycle 37)

Further genes annotated to more specific terms (30):
- Lk6
- Crk (Crk oncogene)
- Egfrap (EGFR adaptor protein)
- MAPk-Ak2
- PICK1
- trbl (tribbles)
- S6kII
- cnk (connector enhancer of ksr)
- Pka-R2
- Rack1
- crb (crumbs)
- chico (chico)
- spoon (spoonbill)
- Pp2C1 (Protein phosphatase 2C)
- csw (corkscrew)
- CG13398 (uncharacterized protein)
- Patj (patj)
- ref(2)P (refractory to sigma P)
- Lnk (Lnk)
- Mekk1 (Mekk1)
- Cbl (Cbl proto-oncogene)
- et (eye transformer)
- abs (abstrakt)
- dome (domeless)
- syd (sunday driver)
- stumps (stumps)
- Pka-R1
- Shc (SHC-adaptor protein)
- lic (licorne)
- tub (tube)

GO term: protein kinase binding
Binding to a protein kinase, any enzyme that catalyzes the transfer of a phosphate group, usually from ATP, to a protein substrate.
Identifier: GO:0019901
Parent terms: is a kinase binding
Child terms with annotated genes: protein kinase C binding (5); JUN kinase binding (3); mitogen-activated protein kinase kinase binding (2); mitogen-activated protein kinase kinase kinase binding (2); protein kinase A catalytic subunit binding (2); mitogen-activated protein kinase binding (4); protein tyrosine kinase binding (14)
